Organism: Homo sapiens
Source: Harmonizome dataset HMDB Metabolites of Enzymes
Set type: metabolite
Association: protein-metabolite associations by manual literature curation
Measurement: association by literature curation

Genes (34):
- APOA1 (apolipoprotein A1)
- APOA4 (apolipoprotein A4)
- APOA5 (apolipoprotein A5)
- APOB (apolipoprotein B)
- APOC3 (apolipoprotein C3)
- APOE (apolipoprotein E)
- CD36 (CD36 molecule (CD36 blood group))
- CEL (carboxyl ester lipase)
- CES1 (carboxylesterase 1)
- CETP (cholesteryl ester transfer protein)
- CPT1A (carnitine palmitoyltransferase 1A)
- CPT1B (carnitine palmitoyltransferase 1B)
- CPT2 (carnitine palmitoyltransferase 2)
- DGAT1 (diacylglycerol O-acyltransferase 1)
- DGAT2 (diacylglycerol O-acyltransferase 2)
- LIPA (lipase A, lysosomal acid type)
- LIPC (lipase C, hepatic type)
- LIPE (lipase E, hormone sensitive type)
- LIPF (lipase F, gastric type)
- LIPG (lipase G, endothelial type)
- LPL (lipoprotein lipase)
- MGLL (monoglyceride lipase)
- MOGAT1 (monoacylglycerol O-acyltransferase 1)
- MOGAT2 (monoacylglycerol O-acyltransferase 2)
- MOGAT3 (monoacylglycerol O-acyltransferase 3)
- MTTP (microsomal triglyceride transfer protein)
- P4HB (prolyl 4-hydroxylase subunit beta)
- PLB1 (phospholipase B1)
- PNLIP (pancreatic lipase)
- PNLIPRP1 (pancreatic lipase related protein 1)
- PNLIPRP2 (pancreatic lipase related protein 2 (gene/pseudogene))
- PNPLA3 (patatin like domain 3, 1-acylglycerol-3-phosphate O-acyltransferase)
- PNPLA4 (patatin like domain 4, phospholipase and triacylglycerol lipase)
- SLC27A1 (solute carrier family 27 member 1)

Gene list: TG(18:1(11Z)/22:4(7Z,10Z,13Z,16Z)/20:3(5Z,8Z,11Z))
Link: http://www.hmdb.ca/metabolites/HMDB49516
